thick interventricular septum
Mus musculus, Mouse Genome Informatics, Mammalian Phenotype annotations of single-gene genotypes

increased thickness of the wall between the two lower chambers of the heart

Identifier: MP:0010724
Parent terms: is a abnormal interventricular septum thickness
Child terms with annotated genes: increased heart left ventricle septal wall thickness (2)

Genes whose perturbation gives this phenotype (30):
- Abl1 (Abl proto-oncogene 1, non-receptor tyrosine kinase): Abl1<tm1Mlg>/Abl1<tm1Mlg> PMID:20080568
- Alpk3 (alpha-kinase 3): Alpk3<Gt(OST149512)Lex>/Alpk3<Gt(OST149512)Lex> PMID:21441111
- Cav1 (caveolin 1, caveolae protein): Cav1<tm1Mls>/Cav1<tm1Mls> PMID:14690422
- Cav3 (caveolin 3): Cav3<tm1Mls>/Cav3<tm1Mls> PMID:12138167
- Chd4 (chromodomain helicase DNA binding protein 4): Chd4<em1Flc>/Chd4<em1Flc> PMID:37254794
- Cmtm3 (CKLF-like MARVEL transmembrane domain containing 3): Cmtm3<em1Wlh>/Cmtm3<em1Wlh> PMID:37229825
- Dusp8 (dual specificity phosphatase 8): Dusp8<tm1Jmol>/Dusp8<tm1Jmol> PMID:27225478
- Fkbp1b (FK506 binding protein 1b): Fkbp1b<tm1Syf>/Fkbp1b<tm1Syf> PMID:11907581
- Gata5 (GATA binding protein 5): Gata5<tm1.2Nemr>/Gata5<tm1.2Nemr> PMID:21633169
- Hdac2 (histone deacetylase 2): Hdac2<tm1.2Eno>/Hdac2<tm1.2Eno> PMID:17639084
- Hexim1 (hexamethylene bis-acetamide inducible 1): Hexim1<tm1Maqs>/Hexim1<tm1Maqs> PMID:15172687
- Hspb8 (heat shock protein family B (small) member 8): Hspb8<tm1.1Depr>/Hspb8<tm1.1Depr> PMID:21747053
- Idua (iduronidase, alpha-L): Idua<tm1Efn>/Idua<tm1Efn> PMID:15979918
- Igf2r (insulin-like growth factor 2 receptor): Igf2r<tm2Arge>/Igf2r<+> PMID:8806828; Igf2r<tm1Arge>/Igf2r<+> PMID:8806828; Igf2r<tm2Arge>/Igf2r<tm2Arge> PMID:8806828; 1 more
- Ins2 (insulin II): Ins2<Akita>/? PMID:17911348
- Lbx1 (ladybird homeobox 1): Lbx1<tm1Thbr>/Lbx1<tm1Thbr> PMID:12522123
- Mmp9 (matrix metallopeptidase 9): Mmp9<tm1Tvu>/Mmp9<tm1Tvu> PMID:18332263
- Mylk3 (myosin light chain kinase 3): Mylk3<tm1Jtst>/Mylk3<tm1Jtst> PMID:20943660
- Pax3 (paired box 3): Pax3<tm1(FOXO1A)Gcg>/Pax3<+> PMID:12242297
- Pepd (peptidase D): Pepd<dal>/Pepd<dal> PMID:21472842
- Pnpla2 (patatin-like phospholipase domain containing 2): Pnpla2<tm1Rze>/Pnpla2<tm1Rze> PMID:16675698; Pnpla2<tm1Rze>/Pnpla2<tm1Rze> PMID:21857651
- Ptcd1 (pentatricopeptide repeat domain 1): Ptcd1<tm1(KOMP)Vlcg>/Ptcd1<+> PMID:28835921
- Ptpn11 (protein tyrosine phosphatase, non-receptor type 11): Ptpn11<tm4.2Bgn>/Ptpn11<+> PMID:21339643
- Raf1 (Raf1 proto-oncogene, serine/threonine kinase): Raf1<tm1.1Bgn>/Raf1<+> PMID:21339642
- Ryr2 (ryanodine receptor 2, cardiac): Ryr2<tm2.1Msnr>/Ryr2<tm2.1Msnr> PMID:23666671
- Slc39a4 (solute carrier family 39 (zinc transporter), member 4): Slc39a4<tm1Gka>/Slc39a4<+> PMID:17483098
- Sos1 (SOS Ras/Rac guanine nucleotide exchange factor 1): Sos1<tm1.2Rak>/Sos1<tm1.2Rak> PMID:21041952; Sos1<tm1.2Rak>/Sos1<+> PMID:21041952
- Sox4 (SRY (sex determining region Y)-box 4): Sox4<tm1.1Vlf>/Sox4<+> PMID:20596238
- Taco1 (translational activator of mitochondrially encoded cytochrome c oxidase I): Taco1<m1Anu>/Taco1<m1Anu> PMID:27319982
- Tnni3 (troponin I, cardiac 3): Tnni3<tm1.1Jdp>/Tnni3<tm1.1Jdp> PMID:22086914

Further genes annotated to more specific terms (1):
- Atp2a2 (ATPase, Ca++ transporting, cardiac muscle, slow twitch 2)
